# negative regulation of cell differentiation

Organism: Arabidopsis thaliana
Source: Gene Ontology annotations
Aspect: biological process
Evidence codes: IDA direct assay

Any process that stops, prevents, or reduces the frequency, rate or extent of cell differentiation.

Genes annotated directly (1):
- VIP1 (VIRE2-interacting protein 1): involved in, IDA PMID:15108305

Further genes annotated to more specific terms (14):
- AG (K-box region and MADS-box transcription factor family protein)
- AT1G66810 (Zinc finger C-x8-C-x5-C-x3-H type family protein)
- AT2G41800 (imidazolonepropionase (Protein of unknown function, DUF642))
- AT3G23090 (TPX2 (targeting protein for Xklp2) protein family)
- GL2 (HD-ZIP IV family of homeobox-leucine zipper protein with lipid-binding START domain-containing protein)
- HB-7
- HDG1 (homeodomain GLABROUS 1)
- HDG12 (homeodomain GLABROUS 12)
- HDG2 (homeodomain GLABROUS 2)
- HDG4 (homeodomain GLABROUS 4)
- HEN4 (RNA-binding KH domain-containing protein)
- HUA2 (Tudor/PWWP/MBT domain-containing protein)
- PCAP1 (plasma-membrane associated cation-binding protein 1)
- PDF2

Identifier: GO:0045596
Synonyms: down regulation of cell differentiation; down-regulation of cell differentiation; downregulation of cell differentiation
Parent terms: is a regulation of cell differentiation; is a negative regulation of cellular process; is a negative regulation of developmental process
Regulates: negatively regulates cell differentiation
Child terms with annotated genes: negative regulation of cell fate commitment (1); negative regulation of cell development (4); maintenance of plant organ identity (9); negative regulation of plant epidermal cell differentiation (1)
